Relations of Homo sapiens MRPS16 in curated interaction databases, through Pathway Commons

MRPS16 interacts with AATF (BioGRID) [PMID 31363146]; ABT1 (BioGRID) [PMID 33961781]; ACAD9 (BioGRID) [PMID 32877691]; AGO1 (IntAct) [PMID 17932509]; ALYREF (IntAct/BioGRID) [PMID 30833792]; APOBEC3D (BioGRID) [PMID 33961781]; ATAD3A (IntAct) [PMID 22453275]; ATXN10 (BioGRID) [PMID 16498633]; AUH (BioGRID) [PMID 32877691]; AURKAIP1 (IntAct/BioGRID) [PMID 29568061, 32737313, 33961781]; BAP1 (BioGRID) [PMID 35446349]; C1QBP (BioGRID) [PMID 32877691]; C8orf82 (BioGRID) [PMID 32877691]; CAND1 (IntAct/BioGRID) [PMID 21145461]; CCDC8 (BioGRID) [PMID 31343991]; CCDC90B (BioGRID) [PMID 32877691]; CCNF (BioGRID) [PMID 36114006]; CDC14B (BioGRID) [PMID 27432908]; CEP76 (BioGRID) [PMID 23443559]; CHCHD1 (IntAct/BioGRID) [PMID 32737313, 32877691]; CLPP (BioGRID) [PMID 31056398]; COQ4 (BioGRID) [PMID 27499296]; COQ8A (BioGRID) [PMID 27499296]; COX15 (BioGRID) [PMID 32877691]; COX8A (BioGRID) [PMID 34079125].
MRPS16 interacts with CRYZ (BioGRID) [PMID 32877691]; CS (BioGRID) [PMID 32877691]; CUL3 (BioGRID) [PMID 35563538]; CUL9 (BioGRID) [PMID 31343991]; DAP3 (IntAct) [PMID 32737313]; DDRGK1 (BioGRID) [PMID 32807901]; DDX28 (BioGRID) [PMID 32877691]; DHX30 (BioGRID) [PMID 32877691]; DNAJC19 (BioGRID) [PMID 33957083]; DUSP11 (BioGRID) [PMID 27432908]; EFTUD2 (BioGRID) [PMID 28515276]; ELAVL1 (BioGRID) [PMID 19322201, 29395067]; ERAL1 (BioGRID) [PMID 33961781]; ESR1 (IntAct/BioGRID) [PMID 31527615]; EXD2 (BioGRID) [PMID 32877691]; FAM136A (BioGRID) [PMID 27499296]; FAM50B (BioGRID) [PMID 22939629]; FASTKD2 (BioGRID) [PMID 32877691]; FASTKD3 (BioGRID) [PMID 32877691]; FASTKD5 (BioGRID) [PMID 32877691]; FBXW8 (BioGRID) [PMID 31343991]; FZR1 (BioGRID) [PMID 33306668]; GADD45GIP1 (IntAct) [PMID 32737313]; GATD3 (BioGRID) [PMID 32877691]; GFM1 (IntAct/BioGRID) [PMID 32737313, 32877691].
MRPS16 interacts with GFM2 (BioGRID) [PMID 32877691]; GRSF1 (BioGRID) [PMID 29395067, 32877691]; H1-7 (BioGRID) [PMID 33961781]; HEXIM1 (BioGRID) [PMID 29845934]; HINT2 (BioGRID) [PMID 32877691]; HNF4A (BIND) [PMID 14988562]; HNRNPDL (BioGRID) [PMID 22939629]; HNRNPR (BioGRID) [PMID 22939629]; HNRNPU (BioGRID) [PMID 22939629]; HSCB (BioGRID) [PMID 33957083]; HSPD1 (IntAct/BioGRID) [PMID 29568061]; IGF2BP2 (BioGRID) [PMID 29395067]; IMMP2L (IntAct/BioGRID) [PMID 31617661]; KLF12 (IntAct/BioGRID) [PMID 35140242]; KLF15 (IntAct/BioGRID) [PMID 35140242]; KLF4 (IntAct/BioGRID) [PMID 35140242]; LARP7 (BioGRID) [PMID 29845934]; LIN28A (IntAct/BioGRID) [PMID 33961781, 34816099]; LOXL2 (BioGRID) [PMID 31409639]; LRPPRC (BioGRID) [PMID 32877691]; LRRK2 (IntAct) [PMID 31046837]; MAP4K1 (BioGRID) [PMID 32640226]; MAP4K3 (BioGRID) [PMID 32640226]; MAST1 (IntAct/BioGRID) [PMID 32707033]; MCAT (BioGRID) [PMID 22939629, 33961781].
MRPS16 interacts with MCC (IntAct) [PMID 17353931]; MCUB (BioGRID) [PMID 32877691]; MCUR1 (BioGRID) [PMID 32877691]; MDH2 (BioGRID) [PMID 32877691]; MEPCE (BioGRID) [PMID 29845934]; METTL15 (BioGRID) [PMID 32877691]; METTL17 (BioGRID) [PMID 32877691]; MGST3 (IntAct) [PMID 29568061]; MKI67 (IntAct/BioGRID) [PMID 26949251]; MPV17 (BioGRID) [PMID 22939629]; MRM1 (BioGRID) [PMID 29568061]; MRPL10 (IntAct) [PMID 32737313]; MRPL11 (IntAct/BioGRID) [PMID 32737313, 32877691]; MRPL12 (IntAct) [PMID 32737313]; MRPL13 (IntAct) [PMID 32737313]; MRPL14 (IntAct) [PMID 32737313]; MRPL15 (IntAct) [PMID 32737313]; MRPL16 (IntAct) [PMID 32737313]; MRPL17 (IntAct) [PMID 32737313]; MRPL19 (IntAct) [PMID 32737313]; MRPL2 (IntAct/BioGRID) [PMID 32737313, 33961781]; MRPL20 (IntAct) [PMID 32737313]; MRPL21 (IntAct) [PMID 32737313]; MRPL23 (IntAct) [PMID 32737313]; MRPL24 (IntAct) [PMID 32737313].
MRPS16 interacts with MRPL27 (IntAct) [PMID 32737313]; MRPL28 (IntAct) [PMID 32737313]; MRPL3 (IntAct) [PMID 32737313]; MRPL30 (IntAct) [PMID 32737313]; MRPL32 (IntAct) [PMID 32737313]; MRPL33 (IntAct) [PMID 32737313]; MRPL34 (IntAct) [PMID 32737313]; MRPL35 (IntAct) [PMID 32737313]; MRPL36 (IntAct) [PMID 32737313]; MRPL37 (IntAct) [PMID 32737313]; MRPL38 (IntAct) [PMID 32737313]; MRPL39 (IntAct) [PMID 32737313]; MRPL4 (IntAct) [PMID 32737313]; MRPL40 (IntAct) [PMID 32737313]; MRPL41 (IntAct) [PMID 32737313]; MRPL42 (IntAct) [PMID 32737313]; MRPL43 (IntAct) [PMID 32737313]; MRPL44 (IntAct) [PMID 32737313]; MRPL45 (IntAct) [PMID 32737313]; MRPL46 (IntAct) [PMID 32737313]; MRPL47 (IntAct) [PMID 32737313]; MRPL48 (IntAct) [PMID 32737313]; MRPL49 (IntAct) [PMID 32737313]; MRPL50 (IntAct) [PMID 32737313]; MRPL51 (IntAct) [PMID 32737313].
MRPS16 interacts with MRPL53 (IntAct) [PMID 32737313]; MRPL54 (IntAct) [PMID 32737313]; MRPL55 (IntAct) [PMID 32737313]; MRPL57 (IntAct) [PMID 32737313]; MRPL58 (IntAct/BioGRID) [PMID 20186120, 32737313, 32877691]; MRPL9 (IntAct) [PMID 32737313]; MRPS10 (IntAct) [PMID 32737313]; MRPS11 (IntAct/BioGRID) [PMID 32737313, 33961781]; MRPS12 (IntAct/BioGRID) [PMID 32737313, 32877691]; MRPS14 (IntAct/BioGRID) [PMID 24981860, 32737313]; MRPS15 (IntAct/BioGRID) [PMID 32737313, 33961781]; MRPS17 (IntAct/BioGRID) [PMID 32737313, 33961781]; MRPS18A (IntAct) [PMID 32737313]; MRPS18B (IntAct/BioGRID) [PMID 32737313, 33961781]; MRPS18C (IntAct/BioGRID) [PMID 32737313, 33961781]; MRPS2 (IntAct/BioGRID) [PMID 22939629, 26344197, 32737313, 33961781]; MRPS21 (IntAct) [PMID 32737313]; MRPS22 (IntAct) [PMID 32737313]; MRPS23 (IntAct/BioGRID) [PMID 24981860, 32737313, 33961781]; MRPS24 (IntAct/BioGRID) [PMID 24981860, 32737313, 33961781]; MRPS25 (IntAct/BioGRID) [PMID 22939629, 32737313, 33961781]; MRPS26 (IntAct/BioGRID) [PMID 22939629, 32737313, 32877691, 33961781]; MRPS27 (IntAct/BioGRID) [PMID 24981860, 28514442, 32737313, 33961781]; MRPS28 (IntAct) [PMID 32737313]; MRPS30 (IntAct) [PMID 32737313].
MRPS16 interacts with MRPS31 (IntAct/BioGRID) [PMID 24981860, 32737313, 33961781]; MRPS33 (IntAct) [PMID 32737313]; MRPS34 (IntAct/BioGRID) [PMID 28514442, 32737313, 33961781]; MRPS35 (IntAct) [PMID 32737313]; MRPS5 (IntAct) [PMID 32737313]; MRPS6 (IntAct/BioGRID) [PMID 32737313, 33961781]; MRPS7 (IntAct) [PMID 32737313]; MRPS9 (IntAct/BioGRID) [PMID 22939629, 26344197, 32737313, 33961781]; MRRF (BioGRID) [PMID 32877691]; MTERF3 (BioGRID) [PMID 32877691]; MTFMT (BioGRID) [PMID 32877691]; MTG1 (BioGRID) [PMID 32877691]; MTG2 (BioGRID) [PMID 32877691]; MTIF2 (BioGRID) [PMID 32877691]; MTIF3 (BioGRID) [PMID 32877691]; MTNAP1 (BioGRID) [PMID 32877691]; MTRES1 (BioGRID) [PMID 32877691]; MTRF1 (BioGRID) [PMID 32877691]; MTRF1L (BioGRID) [PMID 32877691]; MTRFR (BioGRID) [PMID 32877691]; MYC (BioGRID) [PMID 35013218]; MYCN (BioGRID) [PMID 35013218]; NGRN (BioGRID) [PMID 32877691]; NINL (BioGRID) [PMID 26485645]; NOG (BioGRID) [PMID 33961781].
MRPS16 interacts with OBSL1 (BioGRID) [PMID 31343991]; OTC (BioGRID) [PMID 32877691]; OTULIN (BioGRID) [PMID 36398858]; PDHA1 (BioGRID) [PMID 34079125]; PDK1 (IntAct/BioGRID) [PMID 29568061]; PHLDA3 (IntAct) [PMID 17353931]; PINX1 (IntAct) [PMID 17353931]; PLEKHA4 (BioGRID) [PMID 31091453]; PMPCA (BioGRID) [PMID 32877691]; PMPCB (BioGRID) [PMID 32877691]; PRKAB1 (IntAct) [PMID 17353931]; PRKAG2 (BioGRID) [PMID 31900314]; PRKN (BioGRID) [PMID 35256949]; PRR3 (BioGRID) [PMID 33961781]; PSMA5 (BioGRID) [PMID 22939629]; PSMA7 (BioGRID) [PMID 22939629]; PSMC1 (BioGRID) [PMID 22939629, 26344197]; PSMC2 (BioGRID) [PMID 22939629]; PSMD7 (BioGRID) [PMID 26344197]; PTCD3 (IntAct) [PMID 32737313]; RC3H1 (BioGRID) [PMID 30209976]; RECQL4 (BioGRID) [PMID 29229926]; RHOG (BioGRID) [PMID 31871319]; RMND1 (BioGRID) [PMID 32877691]; RPL10 (BioGRID) [PMID 33961781].
MRPS16 interacts with RPL7A (BioGRID) [PMID 33961781]; RPS6 (IntAct/BioGRID) [PMID 29568061]; RPUSD3 (BioGRID) [PMID 32877691]; RPUSD4 (BioGRID) [PMID 32877691]; RRS1 (IntAct/BioGRID) [PMID 28514442]; SBF1 (BioGRID) [PMID 27432908]; SLC25A5 (BioGRID) [PMID 22939629]; SLIRP (BioGRID) [PMID 32877691]; SLX4 (IntAct) [PMID 19596235]; SNRNP70 (BioGRID) [PMID 29802200]; SOX15 (IntAct/BioGRID) [PMID 35140242]; SOX2 (BioGRID) [PMID 34732716]; SSBP1 (BioGRID) [PMID 22939629, 32877691]; SURF6 (BioGRID) [PMID 33961781]; TACO1 (BioGRID) [PMID 32877691]; TBRG4 (BioGRID) [PMID 32877691]; TCF7L2 (IntAct/BioGRID) [PMID 30833792]; TEFM (BioGRID) [PMID 32877691]; TFAM (IntAct/BioGRID) [PMID 22453275, 32877691]; TIMM29 (BioGRID) [PMID 32877691]; TIPARP (BioGRID) [PMID 35439318]; TLX2 (IntAct/BioGRID) [PMID 35140242]; TMEM70 (BioGRID) [PMID 32877691]; TNIK (IntAct) [PMID 17353931]; TRIM67 (BioGRID) [PMID 36215168].
MRPS16 interacts with TRMT10B (IntAct/BioGRID) [PMID 26186194, 28514442, 33961781]; TRMT61B (IntAct/BioGRID) [PMID 29568061]; TRUB2 (BioGRID) [PMID 32877691]; TSFM (BioGRID) [PMID 32877691]; TUFM (BioGRID) [PMID 32877691]; UFL1 (BioGRID) [PMID 32807901]; USP15 (BioGRID) [PMID 33378683]; VHL (IntAct) [PMID 17353931]; VWA8 (BioGRID) [PMID 32877691]; ZC3H18 (BioGRID) [PMID 29298432]; ZC3H3 (BioGRID) [PMID 33961781]; ZC3HAV1 (BioGRID) [PMID 29395067]; ZNF346 (BioGRID) [PMID 33961781]; ZNF574 (BioGRID) [PMID 33961781]; ZP3 (BioGRID) [PMID 19945174]; ZRANB1 (BioGRID) [PMID 35944360].
MRPS16 is in a complex with AURKAIP1 (IntAct) [PMID 14681455, 25838379, 26789594, 27023846]; CHCHD1 (IntAct) [PMID 14681455, 25838379, 26789594, 27023846]; DAP3 (IntAct/CORUM) [PMID 14681386, 14681455, 25838379, 26789594, 27023846]; KGD4 (CORUM) [PMID 14681386]; LACTB (CORUM) [PMID 14681386]; MRPL1 (CORUM) [PMID 14681386]; MRPL10 (CORUM) [PMID 14681386]; MRPL11 (CORUM) [PMID 14681386]; MRPL12 (CORUM) [PMID 14681386]; MRPL13 (CORUM) [PMID 14681386]; MRPL14 (CORUM) [PMID 14681386]; MRPL15 (CORUM) [PMID 14681386]; MRPL16 (CORUM) [PMID 14681386]; MRPL17 (CORUM) [PMID 14681386]; MRPL18 (CORUM) [PMID 14681386]; MRPL19 (CORUM) [PMID 14681386]; MRPL2 (CORUM) [PMID 14681386]; MRPL20 (CORUM) [PMID 14681386]; MRPL21 (CORUM) [PMID 14681386]; MRPL22 (CORUM) [PMID 14681386]; MRPL23 (CORUM) [PMID 14681386]; MRPL24 (CORUM) [PMID 14681386]; MRPL27 (CORUM) [PMID 14681386]; MRPL28 (CORUM) [PMID 14681386]; MRPL3 (CORUM) [PMID 14681386].
MRPS16 is in a complex with MRPL30 (CORUM) [PMID 14681386]; MRPL32 (CORUM) [PMID 14681386]; MRPL33 (CORUM) [PMID 14681386]; MRPL34 (CORUM) [PMID 14681386]; MRPL35 (CORUM) [PMID 14681386]; MRPL36 (CORUM) [PMID 14681386]; MRPL37 (CORUM) [PMID 14681386]; MRPL38 (CORUM) [PMID 14681386]; MRPL39 (CORUM) [PMID 14681386]; MRPL4 (CORUM) [PMID 14681386]; MRPL40 (CORUM) [PMID 14681386]; MRPL41 (CORUM) [PMID 14681386]; MRPL42 (CORUM) [PMID 14681386]; MRPL43 (CORUM) [PMID 14681386]; MRPL44 (CORUM) [PMID 14681386]; MRPL45 (CORUM) [PMID 14681386]; MRPL46 (CORUM) [PMID 14681386]; MRPL47 (CORUM) [PMID 14681386]; MRPL48 (CORUM) [PMID 14681386]; MRPL49 (CORUM) [PMID 14681386]; MRPL50 (CORUM) [PMID 14681386]; MRPL51 (CORUM) [PMID 14681386]; MRPL52 (CORUM) [PMID 14681386]; MRPL53 (CORUM) [PMID 14681386]; MRPL54 (CORUM) [PMID 14681386].
MRPS16 is in a complex with MRPL55 (CORUM) [PMID 14681386]; MRPL9 (CORUM) [PMID 14681386]; MRPS10 (IntAct/CORUM) [PMID 14681386, 14681455, 25838379, 26789594, 27023846]; MRPS11 (IntAct/CORUM) [PMID 14681386, 14681455, 25838379, 26789594, 27023846]; MRPS12 (IntAct/CORUM) [PMID 14681386, 14681455, 25838379, 26789594, 27023846]; MRPS14 (IntAct/CORUM) [PMID 14681386, 14681455, 25838379, 26789594, 27023846]; MRPS15 (IntAct/CORUM) [PMID 14681386, 14681455, 25838379, 26789594, 27023846]; MRPS17 (IntAct/CORUM) [PMID 14681386, 14681455, 25838379, 26789594, 27023846]; MRPS18A (CORUM) [PMID 14681386]; MRPS18B (IntAct/CORUM) [PMID 14681386, 14681455, 25838379, 26789594, 27023846]; MRPS18C (IntAct/CORUM) [PMID 14681386, 14681455, 25838379, 26789594, 27023846]; MRPS2 (IntAct/CORUM) [PMID 14681386, 14681455, 25838379, 26789594, 27023846]; MRPS21 (IntAct/CORUM) [PMID 14681386, 14681455, 25838379, 26789594, 27023846]; MRPS22 (IntAct/CORUM) [PMID 14681386, 14681455, 25838379, 26789594, 27023846]; MRPS23 (IntAct/CORUM) [PMID 14681386, 14681455, 25838379, 26789594, 27023846]; MRPS24 (IntAct/CORUM) [PMID 14681386, 14681455, 25838379, 26789594, 27023846]; MRPS25 (IntAct/CORUM) [PMID 14681386, 14681455, 25838379, 26789594, 27023846]; MRPS26 (IntAct/CORUM) [PMID 14681386, 14681455, 25838379, 26789594, 27023846]; MRPS27 (IntAct/CORUM) [PMID 14681386, 14681455, 25838379, 26789594, 27023846]; MRPS28 (IntAct/CORUM) [PMID 14681386, 14681455, 25838379, 26789594, 27023846]; MRPS30 (CORUM) [PMID 14681386]; MRPS31 (IntAct/CORUM) [PMID 14681386, 14681455, 25838379, 26789594, 27023846]; MRPS33 (IntAct/CORUM) [PMID 14681386, 14681455, 25838379, 26789594, 27023846]; MRPS34 (IntAct/CORUM) [PMID 14681386, 14681455, 25838379, 26789594, 27023846]; MRPS35 (IntAct/CORUM) [PMID 14681386, 14681455, 25838379, 26789594, 27023846].
MRPS16 is in a complex with MRPS5 (IntAct/CORUM) [PMID 14681386, 14681455, 25838379, 26789594, 27023846]; MRPS6 (IntAct/CORUM) [PMID 14681386, 14681455, 25838379, 26789594, 27023846]; MRPS7 (IntAct/CORUM) [PMID 14681386, 14681455, 25838379, 26789594, 27023846]; MRPS9 (IntAct/CORUM) [PMID 14681386, 14681455, 25838379, 26789594, 27023846]; PTCD3 (IntAct) [PMID 14681455, 25838379, 26789594, 27023846].